Organism: Homo sapiens
Source: ChEA3, Enrichr query co-occurrence library
Content: the 300 genes that most often appear with the factor in gene lists submitted for enrichment analysis

Co-occurring genes (290):
CXCL10, IFIT3, GBP1, RSAD2, STAT1, OASL, ISG15, IFI44L, MX1, CMPK2, IFIT1, IFI6, IFIT2, IFIH1, LAMP3, SEC14L2, OAS1, IFI44, PARP9, EPSTI1, OAS3, XAF1, GBP4, IRF1, BATF2,
IFI35, IFI27, SAMD9L, RTP4, OAS2, MX2, DDX60, PSMB9, HERC5, USP18, IRF7, GBP5, TNFSF10, RIGI, IFITM1, UBE2L6, SECTM1, APOL6, CXCL11, BST2, ISG20, TRIM22, PARP14, GBP2, IDO1,
CD274, APOL1, IFIT5, TNFSF13B, DHX58, HERC6, WARS1, DTX3L, PLSCR1, SP110, PARP12, SAMD9, ATF3, NLRC5, APOL3, PLAAT4, DDX60L, STAT2, IFITM3, IFI16, NMI, LAP3, RNF213, IRF9, BIRC3,
TYMP, CCL5, ZBP1, ICAM1, PML, PSMB8, SOCS1, SERPING1, CXCL9, LGALS9, PMAIP1, EIF2AK2, HSH2D, TLR3, HELZ2, TRIM21, SEC14L3, IL15RA, APOBEC3G, IL4I1, SP100, LY6E, IL32, FBXO6, CFB,
GBP3, TMEM140, APOL2, AIM2, GMPR, IL6, SLC15A3, FOS, CASP1, AURKB, KLF4, MT2A, ANKRD22, DUSP5, ZNFX1, LGALS3BP, SOCS3, TRANK1, HAPLN3, EGR1, FASN, CD38, CXCL8, TDRD7, CCL2,
PSME2, GDF15, TNFAIP3, IL15, IFI30, GCH1, ADM, B2M, IFITM2, SLAMF7, CEACAM1, MYD88, PSMB10, PTP4A3, ZC3HAV1, SAMHD1, NT5C3A, MLKL, CALHM6, CD74, LMO2, NFE2L3, TENT5A, UBA7, CXCL1,
C1S, PARP10, PLAUR, SP140, TNFAIP6, TRIM14, VAMP5, BHLHE40, SLFN5, OPTN, SPATS2L, PRDM1, CASP7, PTGS2, CXCL2, CTSS, RELB, JAK2, BTN3A3, PHF11, DAPP1, TGM2, TNFRSF9, DRAM1, THEMIS2,
CFH, IL1RN, RASGRP3, TRIM5, CCR1, ADAR, PPM1K, TNFAIP2, C1R, GADD45B, MMP9, UBD, RGS2, CARD16, INHBA, BCL2A1, SLC38A1, STX11, PNPT1, PIK3AP1, IL1B, TXNIP, CDKN1A, G0S2, NCOA7,
CCR7, BTN3A1, SERPINE1, NPPC, CIITA, IRF8, IL7R, APOBEC3B, CIMAP1B, CYCSP5, LAG3, CX3CL1, EGR2, NFKBIA, BCL6, LMNB1, TNF, FOSL1, FOSB, SERPINB9, BTN3A2, CASP4, CCL8, CPA4, CSF1,
THBS1, KLHDC7B, DDIT4, HFE, CSRNP1, STAT3, SOD2, CCL20, BATF3, RIPK2, APOBEC3A, SQOR, CD40, IL7, RNF19B, BCL2L14, KLF6, MAP3K8, HOOK2, TRIM38, BCL3, NAMPT, PDCD1LG2, HES4, MCOLN2,
PLEKHA4, S100P, FANCA, NOD2, EBI3, JUN, CSTB, LIF, C2, GIMAP2, NUB1, STAT4, IL21R, NCOA3, MOV10, PXDN, FAP, HPSE, NUPR1, CYP2J2, PPARG, ZFP36, EDN1, RRM2, CD83,
RHBDF2, EFNA2, TRIM69, EGR3, TRIM25, ASPHD2, BATF, MUC1, MELTF, RUNX3, ANGPTL4, NR4A3, IER3, HMOX1, NAPSA

Transcription factor: ETV7 (ETS variant transcription factor 7)
